Organism: Homo sapiens
Source: ChEA3 tissue library, lymphatic
Content: genes co-expressed with the factor in samples of this tissue

Co-expressed genes (300):
IZUMO2, BNIP3P28, RP11-77H9.1, AC074019.2, SLC19A4P, TMPRSS11BNL, ZIK1P1, PANO1, IGHVII-44-3, CEACAM22P, GSTT4, MOBP, YWHAQP5, KCNA7, HAP1, LDHBP1, BOLL, FOXI3, AC008686.1, OR7A17, LRRD1, AC005176.2, FTLP10, KIF6, MAGEA10,
TATDN3, HNRNPA3P15, CCDC62, CTC-539A10.7, CH17-60O17.11, IGHVII-44-2D, AARD, RP11-570L14.1, PRSS40A, CA6, FOXL2NB, MGC2752, SPACA7, RP11-428G5.7, AGBL4, SLC5A5, RP11-597G23.1, FAM197Y8, WNT9B, RP11-266I3.1, MTCO3P21, TMEM105, RP11-209M4.1, VSNL1, RP11-586D19.1,
RP11-566K19.12, MRPS17P1, RP5-1000K24.2, RPL7P41, PNLIPP1, ARHGAP42P5, RP11-382D8.5, AL645728.1, RP11-503N18.5, EFCAB5, RP11-339B9.1, CYP4F8, RTBDN, SLC14A2, CDHR4, PRR19, RP13-130D24.1, AMD1P4, RP11-386I23.1, RP11-531F16.3, BEND2, RPS2P45, ZCCHC7, USP9YP3, AC110926.4,
SMIM31, PLA2G2C, RP11-294O2.1, OR8S1, MAS1, DUSP28, S1PR2, SLC25A21, RP11-267N12.2, CYP3A43, AC074141.3, SPATA31C1, FBXO48, RPS20P22, HYKK, FRG2, ST18, SLC28A2, CFAP97D1, AL353898.1, RP11-483G21.3, FAM221B, STAC2, MAP3K15, ELOCP33,
ATP5MGL, PLEKHD1, RP1-34L19.1, CRX, PCDHB1, UPF3AP3, SLC60A1, ANKRD45, OR51E2, TDRD12, RP11-310N16.1, P2RX3, INGX, SAG, RPS15AP10, RBMY2FP, VRTN, NAP1L6P, CATSPERG, PRMT8, TERB1, FUT2BP, NPAP1P3, PIWIL2, AC063976.7,
RPL32P3, RNF222, TMEM210, ASB14, AK7, BNIP3P37, MTCO1P25, NPFFR1, MEIOC, KRTAP9-6, CT55, SLC52A1, RNF223, OR7E94P, TMEM52B, RP11-307A17.2, RP11-364B6.2, SUN3, AF111168.1, CFAP107, ZG16, ZNF738, CYP2B7P, NUCLEOLINP1, CCT6B,
TARM1, NYAP2, AP003068.18, OPRD1, CTD-2521M24.4, TMEM130, HYAL4, ABC7-42418200C9.1, BCL2L15, SRSF12, CNBD2, SH2D6, AIPL1, CTC-543D15.1, SLC22A9, RPL23AP35, CHRNB3, AKR1D1, AC016712.1, MGAT4EP, CTD-2542C24.2, KRT18P59, RP4-604A21.1, PRSS55, RPL34P6,
PXT1, RP11-722G7.1, NDUFB5P1, ZC3H8, TMEM145, RP11-804M7.1, NPAP1P2, RPL29P25, RP11-809N15.3, PNPLA1, NONOP2, ZNF284, PDE11A, RP11-114G11.3, ZNF681, RP11-883G10.1, RP11-30L15.4, CREG2, CFAP206, AC004953.1, RP11-597D13.7, AC073065.3, CHRNB1, RP11-368M16.3, AC092933.4,
AC012454.4, RP11-231P20.2, PMCHL1, HNRNPA1P40, DIRAS2, RP5-961K14.2, AANAT, PDE6A, HYPK, RP11-486A14.1, RP11-2I17.1, ZNF543, KLC3, RP11-849H4.2, RP3-342P20.2, ZNF99, PSMD10P1, RP5-1198O20.5, KLF3P1, POU5F1P6, ZNF556, AC016894.1, OR52U1P, PCDHA10, ZNF562,
FLJ42102, AC079248.1, RBBP8P1, TBX4, RPS17P5, TPM4P1, NANOG, SMTNL1, SDHDP2, AL590762.11, ZNF490, NSRP1P1, RBM22P2, KRT8P34, PTH2R, RP11-46H11.2, AC010522.1, PSMD10P2, RP11-792A8.3, GS1-124K5.10, C2orf81, PHKG1, HMGN1P36, RP11-322D14.1, RPS3P2,
RP11-829H16.5, AP1S3, EBAG9P1, AP000662.9, BCL2L12, NDUFA8P1, RP11-142L1.3, RPL26P35, RPL7AP10, RP11-383F6.1, IGHVII-30-43, AL353662.1, CTD-2262B20.1, RP4-673D20.5, TRAJ30, RP11-109M19.4, CYCSP32, BNIP3P27, RUBCN, IGKV1D-16, GDPD4, MYL12BP2, AL132640.1, HNRNPA1P3, AC062016.2,
RP1-223H12.5, RP11-417N10.5, MTNR1B, PAIP1P1, RP11-491H9.4, MTND4P23, EIF2S2P5, FAM9B, GSDMA, TUBB4BP2, CLN6, RP11-428L21.2, STPG1, RPS20P15, PABPC1P1, MKI67P1, RP11-378G13.2, CTB-10G5.1, FRMPD1, ATP6V0A2, PPP1R27, IFNA5, RP11-77K12.7, RP11-478C6.4, RP11-807E13.2

Transcription factor: ZNF157 (zinc finger protein 157)
